# rhombomere 4 marginal layer

Organism: Mus musculus
Source: Alliance of Genome Resources curated wild-type expression
Aspect: anatomical structure

Genes expressed here (1):
- Hoxb1 (homeobox B1): (TS18, knock-in reporter) PMID:11076756

Identifier: EMAPA:16943
Parent terms: is a rhombomere marginal layer; part of rhombomere 4 lateral wall
